Gene list: MP_DECREASED_FAT_CELL_MITOCHONDRIAL_DNA_CONTENT
Species: Mus musculus
Database: MSigDB 2026.2.Mm, Mammalian Phenotype Ontology
Description: less than expected amount of DNA contained within the mitochondria of an adipocyte
Exact source: MP:0014396

Members (5):
Ppa1 Ctf1 Esrra Mfn2 Prkg1
